Organism: Danio rerio
Source: Gene Ontology annotations
Aspect: cellular component
Evidence codes: IBA biological aspect of ancestor; IEA electronic annotation

Genes annotated directly (4):
- vps35: part of, IEA
- vps26bl (vacuolar protein sorting 26 homolog B, like): part of, IBA
- vps26a: part of, IBA
- vps26b: part of, IBA

GO term: retromer, cargo-selective complex
The trimeric subcomplex of the retromer, believed to be closely associated with the membrane. This trimeric complex is responsible for recognizing and binding to cargo molecules. The complex comprises three Vps proteins in both yeast and mammalian cells: Vps35p, Vps29p, and Vps26p in yeast, and VPS35, VPS29 and VPS26A or VPS26B in mammals.
Identifier: GO:0030906
Synonyms: cargo-selective retromer subcomplex; retromer complex, inner shell; retromer CSC; retromer, cargo recognition complex; retromer, CRC
Parent terms: is a membrane protein complex; part of retromer complex
